GO term: phosphatidylserine decarboxylase activity
Species: Escherichia coli K-12
Database: Gene Ontology annotations
Description: Catalysis of the reaction: H+ + phosphatidyl-L-serine = CO2 + phosphatidylethanolamine.
Identifier: GO:0004609
Parent terms: is a carboxy-lyase activity
Aspect: molecular function
Evidence codes: EXP inferred from experiment; IBA biological aspect of ancestor; IDA direct assay; IEA electronic annotation

Genes annotated directly (1):
- psd (phosphatidylserine decarboxylase proenzyme): enables, IDA PMID:1093166; IDA PMID:3042771; EXP PMID:4598120; IDA PMID:7011377; 2 more
